Organism: Pseudomonas aeruginosa PAO1
Source: Gene Ontology annotations
Aspect: biological process
Evidence codes: IEA electronic annotation

Genes annotated directly (1):
- trmB: involved in, IEA

GO term: tRNA (guanine-N7)-methylation
The process whereby a guanine in a tRNA is methylated at the N7 position of guanine.
Identifier: GO:0106004
Parent terms: is a tRNA methylation; is a RNA (guanine-N7)-methylation
